plasma membrane phospholipid scrambling
Homo sapiens, Harmonizome dataset GO Biological Process Annotations 2025

Link: http://amigo.geneontology.org/amigo/term/GO:0017121
Set type: biological process
Association: gene-biological process associations from curated gene annotations
Measurement: association by literature curation

Genes (11):
SERINC2, SERINC3, PLSCR3, PLSCR4, SERINC5, ANO6, PLSCR2, PLSCR5, ANO7, PLSCR1, P2RX7
